BANP (BTG3 associated nuclear protein)
Homo sapiens, ChIP-Atlas target genes

Method: ChIP-seq peaks within 1 kb of the transcription start site, averaged over public experiments; at most 1,000 genes are listed

Genes ranked by mean peak score (1000):
MAP2K2, TMEM209, PTPN4, LAMP1, PRDX1, DENR, TAS1R1, NOL9, TIPIN, VDAC3, MARCHF7, COQ9, CIAPIN1, ASXL1, RPL10A, ZCCHC14, CDC5L, CCT8, BTBD10, UHRF2, SUPT5H, TMCO1, RPL12, LRSAM1, EIF5,
FSIP1, STRIP1, ZBED11, SLC25A4, COPB2, RFC5, RICTOR, PSMD5, DRC4, LUC7L2, COASY, CHAF1A, SMARCD2, JOSD2, TTC23, RPS11, LRRC28, STYXL1, CCNC, SLC15A4, NAA35, SLC25A11, RNF167, PBLD, HNRNPH3,
CAND1, SRP19, THAP1, XPC, LSM3, CDK12, C6orf89, ARF3, NCAPG, PPP4R3B, TUBGCP5, MAD1L1, NOL11, NOP14, GRK4, TAOK1, ANKFY1, ATF2, UBR3, ADNP, SEC62, STXBP4, COX11, ERCC6L2, EHD1,
RPS28, NDUFA7, CD2AP, SKA3, MRPL57, EFHC1, SMG5, WDR73, DNAJC27, TRAPPC2, OFD1, PHF12, MATR3, QRICH1, FAM76A, GPATCH3, TAB3, CCDC77, MPC2, DCAF6, MMS22L, SLC12A2, RNPC3, TGOLN2, MAPK14,
PUF60, DBR1, ZNF346, AKAP1, CEP350, CUL3, NDUFA11, ETFA, LTV1, SRCAP, LOC730183, HASPIN, BANP, PLOD2, WDR27, C6orf120, PURA, SHPRH, RPS19, ZNF414, TMEM18, VMAC, MRPS7, GGA3, NCOA4,
ZMYM3, RPS15, RPS6, KSR2, MBTPS1, PPP1R2, LIN7C, MRTFB, GDI2, ZZZ3, SCAMP5, ICMT, HSBP1, COX7B, AKAP11, AURKAIP1, NRBF2, SUGP1, MAU2, MAP3K7, MICU2, ZNF850, ZNF317, SAXO1, RRAGA,
HSPA4, ASPH, IREB2, GRWD1, WDR6, UBE2D3, SMC1B, RIBC2, SYT7, RPL7A, MED22, SRSF10, CLPTM1, ERGIC2, DCTN2, MICOS10-NBL1, MICOS10, SEPTIN7, DARS1, CHST7, ATF7-NPFF, ATF7, KDF1, CNP, KANSL3,
ETF1, AGL, CENPB, CDC25B, CHUK, ECHS1, GMPPA, ZNF286A, ZKSCAN2, KBTBD6, SMIM10L1, PRH1-TAS2R14, SLC39A7, RXRB, HSPH1, E2F6, RPL17-C18orf32, RPL17, PARPBP, NUP37, RPL27A, RAB33B, IFRD1, RBM15, RPS7,
MED1, POLDIP3, MRPS18C, HELQ, ZFP91, LPXN, DHX37, GLCE, BCAS3, WWOX, NSUN3, DHFR2, RPL26, LSM14A, ZNF219, PXMP2, POLE, IKZF5, ACADSB, ZFC3H1, THAP2, USP47, CCNT1, CARMIL1, AGA,
ZWILCH, RPL4, C1orf74, NAA38, CYB5D1, FASTKD2, GRB2, SMG7, CCT5, ATPSCKMT, INKA2, DDX20, C5orf24, EPS15, NFYC, GGNBP2, SIPA1L1, SLC35B4, SNRPC, WDR77, ATP5PB, CHURC1-FNTB, CHURC1, DNAJA3, USP3,
SMARCA5, PPM1G, ADAT1, SLC39A9, ERH, PAXBP1, FADD, ANKRD13C, PSMB2, RPS3A, PMF1-BGLAP, PMF1, KIAA1191, CDC20, TFRC, HERC1, ANAPC5, MRPS18B, CAPS2, DNAH2, KAZALD1, TMEM245, BZW1, RPL23A, NPTN,
CUL5, THADA, SPATA33, SEC22C, NKTR, ERLIN2, GPBP1, LIN37, PDRG1, NFATC3, GORASP2, YIPF3, POLR1C, FZD6, SSR4, IDH3G, AHCTF1, YOD1, PFKFB2, FDPS, RELCH, PIGN, VIPAS39, AHSA1, IMP3,
NANP, THAP7, CNPY2, RPS15A, TJP3, MOB1B, SNAPC3, DDHD2, POLR2E, DNTTIP2, SPRTN, EXOC8, SPDL1, RC3H2, RBM26, PPP6R1, ATAD3A, SEC63, TTC32, CSDE1, PIGW, MYO19, PDPR, TMEM183A, PHF5A,
ACO2, KIN, ATP5F1C, KPNA2, AGBL3, RMI1, HNRNPK, INO80C, EIF4A3, RPS2, HELLS, PPIL3, NIF3L1, YY1, POP7, SMC4, RFC3, IFT80, RCC1, TSPYL1, DSE, USP54, ASH2L, UNC5A, ERICH6,
DRAP1, C11orf68, NOP16, HIGD2A, CCNJ, ZNF609, ZBTB2, TMEM127, CIAO1, MFSD8, ABHD18, BUB1B, PPP1R12A, GGA1, INTS10, CASZ1, SNX5, MGME1, SPC25, SMNDC1, ABI1, MAPKAPK5, SUV39H1, ZNF512B, METTL16,
WASHC4, VMP1, PTRH2, MTHFD1, GTF2A1, ANAPC4, INTS9, HMBOX1, UPF3A, MTFR1L, TTC14, CHIC2, CREBZF, HYAL2, SRRT, EXOSC10, FAM53C, CDC25C, HSPA12A, ENO4, GID8, DIDO1, SIRT5, HERPUD2, ZNF566,
ABCC10, PRDX4, TADA3, ARPC4-TTLL3, ARPC4, ACCS, DFFA, PSMD2, UBE2D2, INTS13, FGFR1OP2, FKBPL, MAFF, LRATD2, FUBP1, DNAJB4, ADGRL1, SETDB2, CAB39L, CYB561D1, ADISSP, TAF1D, BKGD, NKRF, PACS2,
BRF1, SAP18, MAGEA6, MRPS14, RAB1B, TARDBP, EIF4A2, RPP38, MRPS22, PABIR1, TAB2, NFATC4, DRG1, LSM8, MAK16, MTRF1L, NANS, MOB1A, DDX19A, GGH, NBPF12, EIF1AD, BANF1, PSMG2, CEP76,
SBNO1, KCNJ4, RNF187, COA8, BAG5, SCAMP4, ADAT3, NMRAL1, HMOX2, DMXL1, MRE11, ANKRD49, NBPF11, ATF4, ATP5MC1, ZNF614, SNX15, PIH1D1, PPP1R13L, POLR1G, WDR59, SLC25A26, RPGRIP1L, FTO, KDSR,
FAAH, PTGR2, WDR44, SUCLG1, CYC1, NUDT19, CDCA7, RBPJ, SLC25A28, FAM135A, PTPN1, MRPL12, RAMAC, SREK1, SMC1A, RIBC1, PDE12, MAGEA3, CLPB, SLU7, GPR19, SLC41A3, ZNF136, WWP1, BCLAF1,
CENPC, ITGB1BP1, CPSF3, DZIP3, CIP2A, MEMO1, PRPF4, CDC26, TSN, COPS3, FOXK2, TEX9, USP53, PTEN, KLLN, CCNG1, SEC61A1, NPM1, IFT74, AIFM1, ZNF302, PPOX, EMD, NAA60, NOC3L,
TCF3, RPL23, WDR74, SMDT1, MTMR8, SLC35B1, FOXO3B, DDX59, NUDT5, CDC123, PNN, POFUT3, STK38L, CHERP, FANCC, NKAP, SLX4IP, RPL24, RNASE4, ANG, TXNDC9, TBC1D5, CHST12, UBC, SF1,
ZNF559-ZNF177, ZNF559, SENP7, PAIP1, KBTBD7, PCMTD1, CLP1, ZBTB25, ZBTB1, EIF5B, OXR1, METTL2B, PLEKHA8, MAGEA2B, MAGEA2, FUNDC2, NUDT2, KIF24, VPS29, RAD9B, PTGES3, HSPA9, DDX3X, POLR2B, NOA1,
PTPMT1, CELF1, TTC3, PIGP, SRSF5, TLK1, NDUFB6, AFF4, AP4E1, NPRL3, SNRPG, GSTO2, STK35, FUT1, FUS, SSBP2, PHB1, ZFP30, SMARCAL1, SVIP, HDAC10, REV3L, NSRP1, METTL8, DCAF17,
ETV5, H2AC19, H2AC18, FCSK, TRAPPC9, ARHGAP35, RTBDN, ANKRD17, PSMD3, ZRANB3, STX5, R3HDM1, PRKDC, MCM4, USP39, RALBP1, RAPGEF6, MYSM1, CNNM2, SPINT2, MAGOHB, IFT46, TOR1A, UPF3B, CFAP70,
MNT, GCLC, CENPBD1P, RIC8B, SMARCC1, TROAP, TLK2, CETN3, SETD5, INO80, SMC5, DDX42, CCDC47, TRIM37, SOWAHC, SEPTIN10, COQ2, KMT2C, TBC1D17, AKT1S1, PKIG, ZYG11A, ATXN7L2, EP400, MTAP,
C12orf57, NUCLEOLIN, SNRNP70, TFPT, PRPF31, MFAP3L, NRL, DCAF11, LSR, CD320, EID2, PARP2, UMAD1, ZW10, CAMK2D, SGMS1, ARID1A, BCAP31, ABCD1, PDS5A, LNPEP, RWDD1, TFIP11, SUGT1, SQSTM1,
MGAT4B, SYT5, EML2, SLC39A6, FBXO16, RSL24D1, ADNP2, ZMIZ1, COQ3, TSC1, GFI1B, PDE8A, MRPL4, CENPV, ULBP3, MYBL1, TXNL1, PIK3R2, EIF3B, CITED2, MAML3, NSDHL, CETN2, GBA1, GOLT1A,
ASNSD1, ASDURF, BDH1, CLPX, GPR137, BAD, FNTA, PLD2, GCA, TSPYL4, TP53, SPTY2D1, PEBP1, TRA2A, PTDSS1, MTERF3, ZNG1E, ADPRH, CACTIN, CAPN7, CCNH, ZNF697, WRAP53, VTI1B, ZBTB42,
RNF121, LOC100133315, TTI2, NMNAT1, LZIC, VRK1, RGL2, PIBF1, LARS1, DIS3, ZNF829, ZNF568, ANKRD54, RPL32, YBEY, MCM3AP, C1orf159, DCAF8, EIF3L, SLX1B, SLX1A, BOLA2B, BOLA2, HOOK2, GLI1,
SCAMP1, FAM174C, SLC25A33, THTPA, ADSS2, IL20RA, TFAP2C, HBQ1, SYTL1, WRNIP1, OSGEP, APEX1, ZNF420, PPAN-P2RY11, PPAN, NOP58, TUBGCP6, RBM4B, NSA2, GFM2, RAP2B, TCTN1, INAFM2, MCCC2, ATR,
H4C15, H4C14, ZKSCAN5, CENPN, ZNG1C, WDR89, RACGAP1, DUSP3, THAP9, SEC31A, TMEM107, TSTD1, ZNF384, ECSIT, PIGM, NMD3, ZNF790, ZNF345, ZNG1F, WDR46, PFDN6, HSPG2, E4F1, BOLA2-SMG1P6, OSBPL11,
GPC4, SLC66A1, AKR7A2, SIRT4, NPR3, MRPL52, PPP1R42, NUP214, UNK, KIF18B, UNC5B, TUT7, CHMP4A, VSNL1, EMX1, CCDC28A, PABPC4, SPTSSA, C19orf48P, NSUN7, RBBP5, RAD23A, FLCN, SNRPA, ACTMAP,
ALKBH2, H4C3, PRDX3, EPB41L5, CAMK2G, SAR1A, TBL1X, NMT1, DCAKD, MAD2L1, IARS2, ZNF668, ZNF646, PSMD10, ATG4A, HDAC6, SNAP29, PI4KA, SRSF4, CNTROB, RHOC, UBL3, SUPT16H, SERBP1, NR6A1,
CWC25, SPAG16, CCAR2, WDR19, FTCDNL1, ATXN2L, PUM3, INSR, SLC25A21, RNF114, MSH5, ANKRD6, SPG21, ZDHHC5, CYP51A1, PSIP1, H4C11, TYW1, BAZ2A, HMGN1, GPR146, FANK1, TIGD5, EEF1D, TRNAU1AP,
MIR3667HG, POC1B-GALNT4, USP36, PRPF40B, C1RL, TIMM17A, LSG1, RPN2, MROH8, ACVR2A, PEX3, ADAT2, NUP133, CACYBP, ZNF687, PGAM5, PPM1D, BOD1L1, TIMM22, ANKRD18A, ANXA7, POLE3, C9orf43, PMVK, EIF2AK2,
PPP1R15A, KLHL8, AMDHD2, AHCY, RCAN1, MYL12B, ARPC1B, HSP90AB1, RFC1, PLEKHM3, CCM2, AP5Z1, LAMB2, MAPKAPK2, CFAP43, PPP1CC, ADARB1, TEX14, RAD51C, HSPA4L, PNO1, KCNJ11, ZNF527, TP53RK, SAMD8,
RNASEH2C, PDCL3, PEX5, FOS, DHX16, TMEM59, POMK, LACC1, CCDC122, TAF7, LRRC1, FUNDC1, SETD1A, AP3B1, DDX23, ACTR3, CDIPT, BCL7C, MYH10, LRPPRC, TRIM25, RPS29, LRR1, HIBCH, SSBP4,
NFKBIZ, BZW2, ANKMY2, IPMK, CISD1, ZNF79, ADPGK, SNAPC2, NAPEPLD, GHDC, ZBTB20, ING3, PPIB, PRELID3A, C19orf53, ICE1, APBB2, PRDM4, UROD, HECTD3, AXL, TRABD, PSPH, CCT6A, BCL2L11,
UGGT2, NDUFB1, PALS1, CPSF2, H2BC18, NAT10, DUS1L, SUPV3L1, ZNF629, POLR1B, ANKRD39, SNAP47, JMJD4, SSBP1, WDR43, NUP85, ATP6V1H, MTCH2, PRPF40A, ARL6IP6, EXO5, SPA17, SIAE, COPS4, ZNF280D
